N-Phthaloylglycine
Homo sapiens, Probes & Drugs

Targets (5):
- AKR1B1 (aldo-keto reductase family 1 member B): biochemical pActivity 5.82
- CA12 (carbonic anhydrase 12): biochemical pActivity 8.37
- CA9 (carbonic anhydrase 9): biochemical pActivity 6.65
- ERVMER34-1 (endogenous retrovirus group MER34 member 1, envelope): biochemical pActivity 4.64
- PIGA (phosphatidylinositol glycan anchor biosynthesis class A): biochemical pActivity 4.52
